# Abnormal nasal bone morphology

Organism: Homo sapiens
Source: Human Phenotype Ontology gene annotations

An abnormality of the nasal bone, comprising the left nasal bone and the right nasal bone.

Genes with this phenotype in their diseases (2):
- CTNNB1 (catenin beta 1): Craniopharyngioma (ORPHA:54595, very rare)
- BRAF (B-Raf proto-oncogene, serine/threonine kinase): Craniopharyngioma (ORPHA:54595, very rare)

Further genes annotated to more specific terms (9):
- ALX4 (ALX homeobox 4)
- GGCX (gamma-glutamyl carboxylase)
- PDGFRB (platelet derived growth factor receptor beta)
- PPP1R12A (protein phosphatase 1 regulatory subunit 12A)
- SIX3 (SIX homeobox 3)
- SLC25A24 (solute carrier family 25 member 24)
- TONSL (tonsoku like, DNA repair protein)
- USH1G (USH1 protein network component sans)
- VKORC1 (vitamin K epoxide reductase complex subunit 1)

Identifier: HP:0010939
Synonyms: Abnormality of the nasal bone; Anomaly of the nasal bones
Parent terms: is a Abnormal nasal skeleton morphology
Child terms with annotated genes: Aplasia/Hypoplasia of the nasal bone (9)
